antennal lobe glomerulus VL2
Drosophila melanogaster, Alliance of Genome Resources curated wild-type expression

Ventro-lateral glomerulus of the adult antennal lobe. It is composed of two compartments which together lie dorsolateral to glomerulus VL1.

Identifier: FBbt:00003955
Synonyms: antennal glomerulus VL2
Parent terms: is a adult thermosensory antennal lobe glomerulus
Child terms with annotated genes: antennal lobe glomerulus VL2a (3); antennal lobe glomerulus VL2p (1)

Genes expressed here (1):
- fru (fruitless): (pharate adult stage, in situ reporter) PMID:15959468

Further genes annotated to more specific terms (3):
hec, Ir31a, Ir84a
